developmental and epileptic encephalopathy 62
Xenopus tropicalis, Alliance of Genome Resources disease annotations

A developmental and epileptic encephalopathy characterized by onset of refractory seizures in the first weeks or months of life, severe to profound developmental delay, hypotonia, and impaired motor and cognitive development that has material basis in heterozygous mutation in the SCN3A gene on chromosome 2q24.

Identifier: DOID:0080420
Synonyms: DEE62; early infantile epileptic encephalopathy 62; EIEE62; SCN3A-RELATED NEURODEVELOPMENTAL DISORDER
Parent terms: is a early infantile epileptic encephalopathy; is a autosomal dominant disease; is a developmental and epileptic encephalopathy
Evidence codes: IEA electronic annotation

Associated genes (3):
- scn3a (sodium channel, voltage gated, type III alpha subunit): implicated via orthology, IEA based on SCN3A (Hsa)
- scn1a (sodium channel, voltage gated, type I alpha subunit): implicated via orthology, IEA based on SCN3A (Hsa)
- scn2a (sodium channel, voltage gated, type II alpha subunit): implicated via orthology, IEA based on SCN3A (Hsa)
